ARNTL2 (basic helix-loop-helix ARNT like 2)
Homo sapiens, ChEA3 tissue library, cervix

Content: genes co-expressed with the factor in samples of this tissue

Co-expressed genes (300):
BNC1 C1orf116 IRF6 ZBED2 CYP2J2 GALNT3 RP11-402P6.12 VEGFC ADGRF4 CDH3 TGFA CGB8 PPP4R4 CDC50B KDF1 PTBP3 EFNB2 SH2D5 TP63 F3 SERPINB7 ELAVL2 FGF5 PCNPP3 COL22A1
STEAP1B SLFN13 RGS20 ARB2BP SDC4 RAB38 LAMC2 EDARADD PPP1R14C KCNQ5 COL17A1 KLF7 DCBLD2 CXCL1 MAJIN LAMA3 BEX1 RPSAP52 ALCAM ITGB6 ZNF878 RSPO4 GPR180 GPR87 INPP4B
GINS1 CAV2 GOLT1A APCDD1L RBM11 RPS26P4 CYP24A1 RPL7AP28 AFAP1L2 YWHAZ INSYN2B ITCH EHF NRCAM EVA1A STEAP1 KRTAP2-3 ARL4C FLRT3 RMI1 HCG4 ANXA8 PHYHIPL CGB7 C14orf39
NET1 MRGPRX3 MYO1B OR2W3 OVOL2 S100A2 FDX1P1 TBX18 LRRC8C B3GNT5 ASIC2 CD2AP GCNT1 LNX2 CTCFL S100A14 SERPINB5 ALDH1A3 RP11-478C6.6 QRFPR CPNE4 ITGA6 CLTRN EPCAM CST6
AC087762.1 CXorf49 CXorf49B TRNP1 MATN3 TFPI2 XDH MBOAT2 EMB ACTBL2 TJP2 CAV1 ANKRD20A10P MYH16 C18orf54 ZNF732 NTF4 MOB3B RP11-83M16.3 MTSS1 FAM3C2P BMS1P13 HSPE1P3 GABRA5 FGFBP1
ARHGAP29 GJB2 HTR7 RP11-1070B7.2 BNIP3P4 CTSV CDS1 ETS1 CRYBG1 SLC2A9 STK24P1 CDHR1 PTPN1 NHLRC1 SERPINB2 GALNT14 WIF1 AL590763.16 BIK TMEM125 GPAT2 NKX2-4 AD000091.3 SDR42E1 SORCS3
AC097711.1 CGB2 P2RY2 BEX2 ESRP1 SOX9 ARF6 WNT9A BNIP3P17 FOXD1 PTHLH RBM46 PPIAP9 CDC42 B4GALT5 GSTP1 ARHGEF35 PTPRZ1 BMS1P15 UBA6 HMGN2P31 PALM2AKAP2 PLPPR5 RAB22A IGF2BP2
HSF2BP ANXA3 IL36G CTC-454I21.3 LCE3E TSPAN1 HMGA2 CAMK2N1 IGFBPL1 ZNF518B BCRP4 CYCSP39 LHX1 GS1-44D20.1 TMEM171 TSPAN16 NETO1 FAM3C IGKV1OR-2 TNFRSF6B BLCAP BTBD7 CTSC SOX15 RP11-85G20.2
SMC1B UAP1 CNTNAP3P2 NPBWR1 GPR19 FBXL21P PNLIPRP3 FAM110C BTC EPHB2 ANXA2 SPCS3 CTB-60B18.15 UGCG CLDN7 ARSI PRNP ELK3 PAK2 EXOC5 HMGA1P1 GCK RIPPLY2 PFN2 MRPL30P1
ALOXE3 C1orf74 TACSTD2 VAPB FHOD3 LAMB3 ACTG1P11 ACTG1P2 AC079776.4 RPL36AP15 IFIT5 VSTM2L NKX1-2 GSTCD GYG1P3 XIRP2 DCK GJB3 GYG1P1 ESX1 STON2 EMP1 OCIAD2 NAA20 ADAM19
SQOR PPP4R1 F11R LL0XNC01-221F2.2 C7orf57 SELENOT HNRNPA1P8 AJAP1 MDFI TPT1P6 FAM111A IFNLR1 TMCC3 TUBAL3 CDK15 NIPAL1 ZNF560 WNT7A MAP3K9 TEX30 JAG1 RP11-420K14.3 TPT1P5 FLRT2 PLXNA2
THBS1 LPAR3 PI4K2B CBLC LHX6 PDLIM1 OSTF1P1 SERPINA5 SLITRK6 PRR18 PSPC1P2 ZNF670 NAA50 FERMT1 PPARD ADRB2 HNRNPA1P26 CAB39 CDCA4 PTPN12 SEMA7A ZNF542P ARMC10P1 KRT19P1 ARG2
